common myeloid progenitor
Danio rerio, Alliance of Genome Resources curated wild-type expression

A progenitor cell committed to myeloid lineage, including the megakaryocyte and erythroid lineages.

Identifier: ZFA:0009021
Synonyms: CMP
Parent terms: is a anatomical entity; is a hematopoietic cell
Aspect: zebrafish anatomy

Genes expressed here (14):
- mpx (myeloid-specific peroxidase): (Pharyngula:Prim-5, RNA in situ) PMID:19297410; (Pharyngula:Prim-5, RNA in situ) PMID:35203601
- atp5if1a (ATP synthase inhibitory factor subunit 1a): (Adult, RT-PCR) PMID:23135403
- runx1 (RUNX family transcription factor 1): (Pharyngula:Prim-15, RNA in situ) PMID:29449653; (Segmentation:10-13 somites, RNA in situ) PMID:25044883; 3 more
- lcp1 (lymphocyte cytosolic protein 1 (L-plastin)): (Pharyngula:Prim-5, RNA in situ) PMID:19297410; (Pharyngula:Prim-25, RNA in situ) PMID:25540193
- cebp1 (CCAAT/enhancer binding protein (C/EBP) 1): (Larval:Protruding-mouth, RNA in situ) PMID:28626217
- myb (MYB proto-oncogene, transcription factor): (Pharyngula:Prim-25, RNA in situ) PMID:23122293; (Pharyngula:Prim-5, RNA in situ) PMID:18417622; 4 more
- cebpa (CCAAT enhancer binding protein alpha): (Pharyngula:Prim-5, RNA in situ) PMID:24956419; (Larval:Protruding-mouth, RNA in situ) PMID:28626217
- tal1 (T-cell acute lymphocytic leukemia 1): (Pharyngula:Prim-5, RNA in situ) PMID:26257178; (Larval:Protruding-mouth, RNA in situ) PMID:29449653
- pdcd2 (programmed cell death 2): (Adult, RT-PCR) PMID:22800338
- spi1b (Spi-1 proto-oncogene b): (Pharyngula:Prim-5, RNA in situ) PMID:27377701; (Pharyngula:Prim-5, RNA in situ) PMID:24835394; 31 more
- ptprc (protein tyrosine phosphatase receptor type C): (Pharyngula:Prim-5, RNA in situ) PMID:18417622
- ikzf1 (IKAROS family zinc finger 1 (Ikaros)): (Segmentation:10-13 somites, RNA in situ) PMID:19297410
- atp5if1b (ATP synthase inhibitory factor subunit 1b): (Adult, RT-PCR) PMID:23135403
- gata1a (GATA binding protein 1a): (Pharyngula:Prim-5, RNA in situ) PMID:26257178
